BARX2 (BARX homeobox 2)
Homo sapiens, ChEA3 tissue library, lymphatic

Content: genes co-expressed with the factor in samples of this tissue

Co-expressed genes (300):
CTNNA2, MGARP, MC4R, RP1-20I3.3, CT45A3, ATP8A2P1, CT45A5, DMP1, RP11-122L4.2, DUSP8P2, TCF24, FAM163B, AC013403.13, PES1P2, MTCL1P1, CT45A10, ZSCAN5B, ROBO2, CTSLP2, DCAF13P1, RP11-680E19.2, TBL1YP1, AICDA, RP11-1137G4.4, CCL17,
ENTREP2, SDR16C5, MGAT2P2, SLC10A3, MACROD2, PTPN5, CTAG2, GNG8, MOB3C, RP11-64C12.3, IL13RA2, MGAT2P1, SERPINB10, CA10, FRMPD3, DUSP8P1, CTB-52I2.3, PSKH2, FBP2, SMCP, TMEM132B, VN1R53P, LRGUK, HRH3, LCE1E,
GAL3ST2, ALOX15, DUX4L27, TARS2, LAMB3, TEX29, PCDH15, TSPAN11, BRINP3, ACTL8, TMPRSS11A, TBC1D3P1, KREMEN2, TBC1D3P2, OVOS2P, SCN4A, LCE1C, UTP3, COL24A1, FCER2, HOXC11, CTPS2, IGHV1-12, ESPNL, HOMER2P2,
CPA6, MAGEA4, RP11-44F21.4, ENPP3, CLIC6, RP11-1137G4.5, FABP6, HOXC4, GNA12, AF277315.13, SNX8, BPNT1, RP11-399L7.3, PRAME, RASL10A, AGAP9, COL26A1, ADAM2, FTLP15, PTPRT, RSPH1, SLITRK6, RP11-532L16.1, RP11-252A24.8, PSMC1P5,
CCDC54, LIX1, RAB15, RP11-766F14.2, DNAJC5B, TAS2R2, RP11-468N14.1, LSM8, WEE1, AMH, CT45A1, UBL4A, ERICH2, MCIDAS, RP13-585F24.1, ENAM, GSTM2, SH2B2, MYADML2, RP11-20D14.4, MAGEB6, HLA-DRB5, MAP3K7CL, CTD-2342I9.1, PRKRIP1,
RPS18P13, RP11-83M16.3, DEF8, DENND6B, UGT2B29P, TNFRSF17, RP11-563H6.1, USP2, GOLGA6L7, SDCCAG8, TBCD, LAGE3, ADAP1, CDRT15P2, PRR15, RP11-434D2.9, LHFPL3, COX6CP2, DNM1P49, SNX29P2, INPP5J, RELL2, AC008694.2, PPIAL4C, AC090954.5,
LCE1A, MGAT3, ALG1L8P, TNFRSF8, IGLVIVOR22-1, RP11-269M20.2, PPY2P, UQCRH, CTD-2318O12.1, RP11-366M4.8, RP11-366M4.12, TBX10, C4BPAP2, MKNK1, ISYNA1, RSPH6A, APOL1, GPR20, RP11-811O14.1, CTA-313A17.2, SAMM50, NPIPB11, IL4R, ABCD1, CBX1P3,
AC007326.1, CTD-3088G3.4, GRHPR, KIAA1549L, SEC61G, PIGCP2, CD40, RP11-424M22.1, RP11-259G18.1, WNK2, TOR3A, CGB2, ASIC3, RP11-345J4.6, NUS1P2, RP11-120K18.3, RP11-325K19.2, RPSAP22, EXOSC2, VN1R9P, LYZL1, TBC1D13, CES3, SHD, BASP1P1,
TBC1D3E, FOXR1, CEACAM5, SERPINB3, AQP5, CEACAM6, CEACAM7, MIEN1, UTS2R, NR6A1, CAPN13, MAGEA9B, MUC4, SLPI, CTB-95D12.1, LYPD2, KPRP, WFDC2, PLEKHS1, GJB3, ERBB2, RHEX, CR392000.1, TSPAN1, BPIFA1,
SCGB1A1, GPRC5A, AKT1S1, AKAP19, GRB7, CTD-2521M24.13, PI3, RP11-815J4.5, FTH1P5, CXCL17, LCN2, CLCN5, IGKV2-29, TMPRSS4, IGFL1P1, SAMSN1, SLC6A14, GCNT3, CENPV, LCE1B, LAMB4, SERPINB4, VCX3A, RAB25, RP11-83M16.4,
PGAP3, SCEL, AC006960.5, STAG3, PPP1R1B, FBXO41, HOXB9, PDZK1IP1, S100A2, REM1, CIMIP1, MUC16, SMIM22, SNAPC4, RPS3AP42, RP11-191A15.1, KRT4, MNX1, RP11-551L14.7, LINC02210, UPK2, SPMIP7, MYO5B, KLHDC7B, AC016577.1,
RAB35, TEX14, BCL2L1, GMNC, RP3-347M6.2, DNM1P34, PIGR, ST14, DAP3P1, NLRP11, CHIA, RP11-306K13.1, RP11-726G23.10, AC006262.11, KCNJ1, EFCAB9, KRT19, SLC44A4, MYO3B, AC098592.7, RUMY4, GGCT, GGT6, RP11-626A5.2, CCDC24
